spermidine transmembrane transporter activity
Candida albicans SC5314, Gene Ontology annotations

Enables the transfer of spermidine, N-(3-aminopropyl)-1,4-diaminobutane, from one side of a membrane to the other.

Identifier: GO:0015606
Parent terms: is a polyamine transmembrane transporter activity
Aspect: molecular function
Evidence codes: IBA biological aspect of ancestor; IMP mutant phenotype

Genes annotated directly (3):
- TPO4 (Tpo4p): enables, IBA
- CAALFM_C503480CA (uncharacterized protein): enables, IMP PMID:22438810; IMP PMID:22033918; IBA
- DUR3 (Dur3p): enables, IMP PMID:22033918; IBA
